# pars lateralis primordium

Organism: Drosophila melanogaster
Source: Alliance of Genome Resources curated wild-type expression

A(n) primordium that develops into some pars lateralis.

Genes expressed here (2):
- Fas2 (Fasciclin 2): (embryonic stage 14, immunohistochemistry) PMID:17070515; (embryonic stage 13, immunohistochemistry) PMID:17070515; 1 more
- tll (tailless): (embryonic stage 11, RNA in situ) PMID:17070515

Identifier: FBbt:00110628
Parent terms: is a developing embryonic structure; is a primordium; is a anterior ectoderm derivative; part of central brain primordium
